engulfing cell
Caenorhabditis elegans, Alliance of Genome Resources curated wild-type expression

cell that engulfs a cell undergoing programmed cell death (PCD, apoptosis).

Identifier: WBbt:0007803
Parent terms: is a Cell

Genes expressed here (3):
- ced-1 (Cell death abnormality protein 1): (Nematoda Life Stage, in situ reporter) PMID:18308937
- psr-1 (Bifunctional arginine demethylase and lysyl-hydroxylase psr-1;JmjC domain-containing protein): (Nematoda Life Stage, immunohistochemistry) PMID:25564762
- rme-4 (UDENN domain-containing protein): (Nematoda Life Stage, in situ reporter) PMID:30220571
